GO term: positive regulation of protein import into nucleus
Species: Candida dubliniensis CD36
Database: Gene Ontology annotations
Description: Any process that activates or increases the frequency, rate or extent of movement of proteins from the cytoplasm into the nucleus.
Identifier: GO:0042307
Synonyms: positive regulation of protein import into cell nucleus; positive regulation of protein transport from cytoplasm to nucleus; positive regulation of protein-nucleus import; up regulation of protein import into nucleus; up-regulation of protein import into nucleus; upregulation of protein import into nucleus
Parent terms: is a regulation of protein import into nucleus; is a positive regulation of nucleocytoplasmic transport; is a positive regulation of intracellular protein transport; is a positive regulation of protein localization to nucleus
Regulates: positively regulates protein import into nucleus
Aspect: biological process
Evidence codes: IEA electronic annotation

Genes annotated directly (3):
- CDC28 (cyclin-dependent serine/threonine-protein kinase): acts upstream of or within, IEA
- HOG1 (mitogen-activated protein kinase): acts upstream of or within, IEA
- RAS1 (Ras family GTPase): acts upstream of or within, IEA
